Organism: Homo sapiens
Source: ChEA3 tissue library, retina
Content: genes co-expressed with the factor in samples of this tissue

Co-expressed genes (300):
MCOLN1 JMJD8 TMUB1 PGAP6 MAP2K2 DPP7 HM13 CCDC106 SYNGR2 ALG12 P4HB TCIRG1 BSG CLPTM1 RPN1 RHOD FAM174C NAGA BLVRB MAN2B1 SLC25A39 NMB LSR SYMPK WDR81
ST6GALNAC4 TMEM147 MVB12A EIF3G YIPF2 WDR24 DNM2 TTC38 TMC6 NAPRT SSR4 SLC25A1 PEPD SND1 TMEM161A MROH1 ECH1 LDLRAP1 PGLS LRFN3 SLC9A1 SPNS1 BHLHA15 DGCR2 TUFM
PKN1 ARSA PPP6R1 OPLAH PRKCSH NEU1 TLCD3A ALG3 HSF1 SACK1H CD320 CLDN23 DHCR7 COASY SGSH EPS8L2 ATG2A ZC3H3 MRPL37 NPAS1 CIC NUCB1 AGTRAP ASB6 PIK3R2
MRPL38 GAA SHARPIN SUPT6H HS1BP3 RNASEK LAMB2 FBXW5 WNT9A GPAA1 PCBD1 PTPN23 ATP13A1 CTSZ SLC27A4 KCTD14 SCAMP4 PDXK GCAT KEAP1 TMEM102 HYAL3 RAB5C SLC38A12 UBN1
PHLDB3 STXBP2 GALK1 XAB2 SLC25A23 PLXNB2 TTLL12 ZNF444P1 DGCR6L TRIM47 FKBP2 SLC7A5 AUP1 CYSTM1 SPNS2 SCAMP2 MPV17L2 PPIB RILP CDK16 UAP1L1 PNPLA6 EEIG1 MMP15 SSH3
GPR137 HSBP1L1 NFE2L1 MIF SLC3A2 HSD17B14 DOK7 PLEKHG6 PRR5 GPX4 SDF4 SDF2L1 MON1A FARSA PEX11G ISOC2 GLIS2 PAK4 LMAN2 GPS1 THAP7 SLC67A1 PIGT AKT1S1 EPS15L1
STRN4 COPE BBLN RHBDD3 TRMT2A SCAMP3 SIGMAR1 PNKP HLA-A ERCC1 ATP6V0D1 ARAF SLC35E4 MSRB1 PTDSS2 FZD9 TNK1 NATD1 RAI1 ABHD14B ASPSCR1 MRPL34 RPL18A XXBAC-BPG181B23.6 B4GALT3
TOM1 CRB3 FCGRT RNF123 NDUFA13 PDK2 TBC1D9B AGPAT2 TMEM151A GRN CTNS RFXANK B3GNT2 PSMC4 VPS18 MPND SLC33A2 LAMTOR2 PSMD3 CC2D1A NFATC1 TRABD CCDC22 LGALS3BP NCOR2
NADK SKIC2 IL17REL ABCD1 SF3A2 CNPY3 TNFRSF18 GLMP RPS28 CTSA COMT EGFL7 RBM38 PREB TMEM184B TRAF7 CLCN7 RELA ANAPC2 MRPS2 YIF1A FKBP8 MTX1 SHISA5 PIP5K1C
NHERF1 SLC38A10 GPRC5C CYB5R3 TBL1X SLC4A2 ABR ORMDL2 TBC1D10B CLUH PLEC POLR3H KIAA2013 GDF1 GRAMD1A ERGIC3 MED26 MAPKAPK3 NECTIN2 NMT1 MAP1S TSPAN12 CASKIN2 PSKH1 TMEM205
ALDH4A1 TMEM115 SSNA1 GIT1 UBXN6 ACO2 ALDOA SPNS3 ZNF524 FBXW9 EPHX1 DRG2 TMEM109 NPLOC4 ADAMTSL4 BABAM1 GYS1 DGAT1 TMEM52 WFS1 ERF ZNF185 AP2A1 CUTA BACE2
RNPEPL1 DCPS RNF208 GTF2F1 FUOM LDHAL6B CDK2AP2 MST1R SELENOM ZDHHC9 DDX49 HIGD2A COL18A1 PTDSS1 EPOR BAIAP2 SLC35H1 CORO1B SERF2 POR WWC1 MTSS2 SEMA3B SPATA20 CD276

Transcription factor: ZNF296 (zinc finger protein 296)
